Organism: Homo sapiens
Source: miEAA, miRPathDB GO Biological process mature

microRNAs (16):
hsa-let-7b-5p, hsa-miR-1-3p, hsa-miR-106b-3p, hsa-miR-125b-5p, hsa-miR-16-5p, hsa-miR-186-5p, hsa-miR-193b-3p, hsa-miR-222-3p, hsa-miR-30a-3p, hsa-miR-376a-2-5p, hsa-miR-423-3p, hsa-miR-517b-3p, hsa-miR-5681a, hsa-miR-615-3p, hsa-miR-6833-5p, hsa-miR-92a-3p

microRNA set: RNA export from nucleus
